# calyx of oviduct

Organism: Drosophila melanogaster
Source: FlyBase phenotype annotations (phenotypic class, or the anatomical structure affected)

The anterior-most, cup-shaped region of the lateral oviduct (Kapelnikov et al., 2008; McQueen et al., 2022). Formed by the joining together of the individual pedicels (small tubes coming from the base of each ovariole) (McQueen et al., 2022).

Genes whose perturbation gives this phenotype (1):
- fs(3)HO5A (female sterile (3) HO5A): fs(3)HO5A<1>

Identifier: FBbt:00004918
Parent terms: is a epithelial tube; is a female-specific anatomical entity; part of lateral oviduct
